Organism: Homo sapiens
Source: Enrichr library ARCHS4 TFs Coexp
Set type: genes whose expression correlates most with the named gene across public RNA-seq samples
Resource: http://amp.pharm.mssm.edu/archs4

Genes (299):
RP11-617J18.1, SLC25A48, FAM124A, ST8SIA1, ME2, ALG14, ZBTB8A, CEP43, SCLY, FAM209A, LEFTY2, PAQR7, RP11-10O17.1, USHBP1, EFCAB11, B3GNT7, CFAP97D1, MTND4LP30, ZNF333, ZNF320, GPR83, RAD52, MTND4LP5, RP3-499B10.3, CCDC27,
ZBTB8B, HTATSF1P1, ZNF26, ARHGEF26, RP11-267J23.1, AFMID, HEPACAM, TMEM145, CTC-441N14.4, PTGR3, TTC39B, PLSCR2, GOLGA6A, ZSWIM1, APOOL, CACNA1A, RP11-290O12.1, MTCO1P2, AC006509.7, RP5-928E24.4, ATXN3L, PCP4L1, GTF2H5, OR5E1P, ARID3A,
PDCD6IPP2, MTND4P24, PGBD4, RAB12, RNF168, RAD54L2, LIPH, OR7E156P, LMOD3, SLC36A3, TMCO2, CA5A, BTBD7P1, ZNF268, HAS2, GEMIN5, RBM22P2, CIBAR1P2, CPEB1, DCUN1D3, RP11-613M5.2, RP11-346I3.2, MYO3B, EZHIP, ZNF215,
NPFFR1, DIS3L, RP11-307A17.2, BPNT1, WIPF3, BTG4, SCIN, RP11-694O4.1, FBXL18, RPL21P7, AMFR, ZNF414, AC073065.3, SPANXN1, ZNF70, SLITRK2, PAN3, RP11-628J14.1, USP8, PLEKHD1, C20orf173, BTN3A2, CCNI2, RP11-154D6.2, HS3ST1,
C10orf120, CYP26A1, RP11-153M7.3, RP11-229P13.2, SPMIP5, CICP27, RP4-569D19.5, CYLC1, SUZ12P1, GDPGP1, MTATP8P1, XPNPEP3, NIFKP4, ZBTB25, RIC3, RP11-566K19.12, MTCO2P22, PCDHGA6, PDZD7, EVX1, KSR2, ZNF843, MACC1, RP13-93L13.2, EBLN1,
DAAM1, TRIM41, NCAPD2P1, MTCYBP18, PDE8B, CHST5, LELP1, STRN3, RP11-217O12.1, MOS, MLLT3, FAAP24, FAM184B, KCNJ3, NABP1, ATAD3C, PKD1L2, NEUROD2, MISFA, KCNJ2, MTATP6P2, RP11-358L22.2, CCNB3P1, IZUMO2, ZC3H8,
DNMT3A, H1-8, CEP112, RPL17P43, ERCC4, PCDHA5, C1orf167, GPLD1, EQTN, TTC28, RPGRIP1, SENP5, MORN3, MED19, ZNF99, PLAG1, NCR1, HNRNPA1P54, RBFOX3, BCL2L10, PCDHB1, APOBEC3D, SLITRK5, LYPD4, ZNF557,
RP11-360D2.1, RNF122, ZNF527, CDKL1, MYO15A, SPANXN4, TSLIG1, DNAJB7, RP11-113I24.1, SLC60A2P1, RP11-93O17.2, PDE11A, RP11-179A10.2, LPIN3, CER1, NOG, BOD1, TMEM68, RP11-24B13.2, PLD5, TTPAL, RSKR, KLLN, CMB9-22P13.1, CXorf51B,
UBXN2A, AC110926.4, MARVELD3, ZNF835, UBE2W, SCAND2P, RP11-354K4.1, GPR35, CRX, MEMO1, CRIPTO3, TVP23C, GSC, GTF2IP13, AC000367.1, ZNF891, FADS3, RPSAP48, SPANXN5, AFG2A, SPATA17, PTGES3L, Z97634.3, LIN52, COMMD4,
NUGGC, RASGEF1B, MAST4, AC073055.2, TNFSF13B, BCDIN3D, TMEM213, KB-1980E6.2, KCTD19, BMPR1B, MYADML, KPNA7, ZNF688, SLC2A4, TRIML2, HMGN1P14, MMAB, MARVELD2, WNT3, RP4-765C7.2, RP11-111M22.2, ZNF302, RP11-484L7.1, OR7E104P, KCNG4,
ZNF665, SLC25A45, GBP1P1, PDGFA, RP3-454G6.2, FOXP1, MRPS23, LRTM1, PLEKHA3, FAM209B, CCDC170, CTD-2299E8.1, NTNG1, STPG1, MARCKSL1P2, CNR2, VRK3, RHD, AC156455.2, SHOX, MOGAT3, HNRNPA1P8, PRSS40A, MIX23, CFAP74,
ZNF716, CTC-281F24.3, MTHFD2P1, C2orf92, CTD-2521M24.4, LRRC69, RP11-15G8.1, YIPF4, OR7E101P, CACNA1D, RP1-296G17.3, GOLGA6L1, CNNM2, ZNF713, ZAR1L, EML6, RP11-473P24.2, WEE2, ZNF840P, NEK8, PPARA, ONECUT3, HMGB4, KIR3DX1

Set: MIXL1 human tf ARCHS4 coexpression
